cell-cell junction maintenance (GO:0045217)
Drosophila melanogaster, FlyEnrichr library GO Biological Process GeneRIF

Set type: genes linked to the term through PubMed papers that mention both

Genes (10):
- baz (bazooka)
- bou (boudin)
- fz2 (frizzled 2)
- hop (hopscotch)
- Jra (Jun-related antigen)
- Magi (magi)
- robo1 (roundabout 1)
- shot (short stop)
- sna (snail)
- tau (tau)
